Factor: htp-3 (HORMA domain-containing protein)
Species: Caenorhabditis elegans
Database: ChIP-Atlas target genes
Method: ChIP-seq peaks within 1 kb of the transcription start site, averaged over public experiments; at most 1,000 genes are listed

Genes ranked by mean peak score (1000):
rpl-10a, Y71F9AL.9, rpl-11.2, sec-61.A, rps-18, rpl-19, C09D4.6, rpl-22, ify-1, let-70, klc-1, atg-7, col-52, bet-2, rpl-36A, nuo-1, nbs-1, C09H10.4, glit-1, dnj-14, ndk-1, cert-1, rps-10, tmem-39, epn-1,
kin-29, hsp-3, C15H9.5, T26A8.4, pdtf-1, spc-1, set-16, drr-2, cup-14, ndub-8, pqn-20, rplp-2.1, etfm-1, F46H5.2, eat-16, epg-7, R04F11.5, R04F11.3, R04F11.2, rpl-6, rps-24, T07A9.14, ZC262.4, C26H9A.3, ZC506.1,
spe-45, rps-23, dpm-3, rpl-34, ppm-1.H, tasp-1, rnf-113, K01G5.10, cct-8, Y55F3AR.2, sop-2, iff-2, F54C9.14, rps-16, mut-15, fib-1, Y53F4B.7, nra-3, rpl-13A, lias-1, trf-2, eef-1A.2, rpl-14, rps-17, rps-13,
nfx-1, snt-2, rps-29, cbp-1, vha-12, thoc-7, rpl-29, B0513.4, tag-340, nhl-2, zfp-3, top-2, npp-3, rps-3, sna-3, Y18D10A.4, tre-1, dad-1, rfc-4, eef-1A.1, Y80D4G.2, rplp-1, phb-1, rpl-27A, rpl-38,
rpl-21, C14B9.10, vha-3, vha-11, Y38F2AL.12, mig-5, cct-1, F28H1.5, nos-3, Y53C12B.1, pqn-39, wapl-1, htz-1, nhr-247, fbxl-1, ubql-1, pdi-3, hsp-60, Y22D7AL.10, C55C3.8, mig-38, F40F11.3, hrpr-1, hmg-1.2, T27A8.7,
rpb-3, pas-4, tub-2, Y71G12A.5, F13C5.2, gsa-1, mtm-3, pacl-1, rps-21, Y53F4B.26, lin-66, rps-5, rps-4, Y43B11AR.3, Y43F8C.3, Y73F8A.14, T25D1.3, eel-1, fau-1, rpl-39, C26F1.3, gex-3, wwp-1, icd-2, patr-1,
dna-2, gsox-1, pqn-70, vha-8, C17H12.2, rps-7, gpb-1, F44E5.17, pqn-21, cye-1, malt-1, ceh-38, mrpl-15, R07E4.5, R07E4.3, ins-39, egl-30, C53H9.4, trap-3, sec-61.B, erd-2.1, rpl-17, aps-3, Y48G8AL.7, snr-3,
rsp-5, zip-2, AH10.2, vha-15, rpl-7, rab-11.1, rpl-35, pqn-59, Y62E10A.3, set-21, rpl-7A, miz-1, rsp-6, C33H5.13, rps-25, Y25C1A.8, F07H5.13, cebp-1, Y105C5A.1, K04C1.2, rpl-41.2, rpl-41.1, gnrr-1, fbxb-58, hsp-6,
C37H5.5, tra-3, dld-1, nspg-9, pck-2, phb-2, ppm-2, rpl-18A, cyc-2.1, Y17G9B.5, acs-13, imp-2, enpl-1, rplp-2.2, popl-7, agt-1, Y62E10A.24, hat-1, M03C11.3, rpl-30, pab-1, rpl-15, K11H12.8, K11H12.1, din-1,
spat-3, twf-2, pabp-2, marc-3, vps-72, C17E4.11, rbc-2, abcf-2, ndua-8, Y54F10AM.15, T27E9.2, epc-1, Y111B2A.12, R11A5.6, drap-1, aagr-3, gei-4, rps-9, lsm-1, sqd-1, rab-14, nipi-3, Y59A8B.24, mai-2, B0546.4,
sec-24.1, sre-40, rpl-37A, bop-1, npp-9, golg-4, F59A2.5, rpl-8, calf-1, mcrs-1, atp-1, clec-9, mrpl-9, kin-3, rpa-2, mog-4, puf-9, atat-2, usp-3, rps-6, K08F11.1, rab-18, par-2, kbp-4, srx-93,
rpl-31, sac-2, rpl-4, B0041.8, T24B8.3, sym-4, Y54B9A.1, T28B8.1, ubq-2, frg-1, ZK1010.2, C09D4.4, glr-6, ccar-1, C06A6.2, rpn-9, T06D8.9, cey-1, F22D6.8, fubl-3, chd-7, unc-115, serp-1.1, lgc-26, jtr-1,
Y77E11A.7, set-26, tsr-2, dpy-27, atp-2, C34E10.12, C34E10.10, rme-1, rpn-3, rbm-39, hsp-110, atg-3, mcm-7, hpo-18, figl-1, mrps-21, jmjd-1.2, F29B9.11, rps-11, cct-3, F54A3.6, sre-47, nra-2, lin-53, C18B12.4,
rpsa-1, rbg-3, B0393.8, srh-2, C08H9.16, his-66, his-65, his-58, his-57, his-47, cyp-31A2, unc-14, sld-2, larp-5, aps-2, rps-3A, ifet-1, mrpl-40, attf-3, ccdc-12, Y69A2AR.18, F54C4.4, gmps-1, cap-2, rps-27A,
aak-2, F57G12.1, sucl-1, pir-2, rpl-13, frm-5.2, F58D5.5, rpl-18, scc-1, rpn-5, col-106, Y61B8B.3, rps-28, Y41D4B.4, Y57G11C.8, vbh-1, mrpl-17, Y54E10A.6, his-37, C50F4.6, pcf-11, scpl-3, M70.1, maph-1.1, hlh-11,
mif-4, ipla-6, T04B8.1, myrf-1, F22D6.9, madd-3, rpl-3, lin-59, trap-2, ile-2, B0511.11, syp-4, rpb-5, cec-1, H27M09.5, nhr-48, lgg-2, hsp-16.49, hsp-16.11, sec-16A.2, mfsd-13.1, imb-1, tmem-107, rps-26, ddx-17,
aip-1, pqn-87, unc-108, lsm-6, hsp-16.1, crt-1, unc-84, ska-3, rps-20, rps-12, ekl-4, Y105E8A.14, R06C1.4, sgt-1, btbd-10, selt-1.1, lin-23, fzr-1, Y4C6A.3, rpl-26, cpf-1, ndab-2, rsp-7, lact-3, Y43F8B.2,
snu-13, swsn-7, nurf-1, nuo-3, his-48, arl-8, Y57G11C.1147, swp-1, rpl-23, let-526, rps-2, C49H3.12, trap-1, F48C1.3, epg-9, C53C11.4, trap-4, ccf-1, C02F12.8, ubxn-3, copb-2, ttr-20, ama-1, C24H10.2, myrf-2,
tsn-1, rack-1, F10G7.9, cnnm-2, R04E5.9, zen-4, tin-9.2, exos-4.1, dli-1, eef-1B.1, daf-31, aco-2, K07H8.2, nucl-1, F54H12.5, Y8A9A.2, asb-2, rpl-12, lin-54, his-62, his-61, fkb-2, npr-23, wdr-23, ntl-2.1,
dpy-23, F44E5.4, snrp-40.1, mrps-7, Y57G11C.3, F08G12.3, ife-3, B0348.10, F10E9.3, srh-104, pdi-6, cls-2, R107.5, syd-2, egl-45, kcmf-1, coel-1, kbp-3, C18B2.4, calu-1, dhhc-3, vps-25, madf-9, sec-61.G, F32D8.7,
F32D8.13, vps-32.1, icd-1, C56C10.7, lin-7, Y54G11A.9, Y54G11A.17, elof-1, gtbp-1, glt-3, K08F4.3, K08D8.6, K08D8.1, mbk-1, ucr-1, ddx-15, gsp-2, F09E10.1, cdk-7, unc-112, toc-1, nhr-1, daf-41, rps-19, hsr-9,
praf-3, nap-1, aakg-5, ttc-4, lgg-1, cdc-14, Y73B3A.20, Y73B3A.1, C17G10.13, C17G10.1, cox-6B, nduc-2, Y71H2AM.20, eat-6, mrpl-37, lin-38, eef-1G, ctf-4, F54F2.6, sco-1, fbxa-75, C01F1.6, rml-4, rpl-37.1, puf-12,
pas-7, pde-6, Y95B8A.6, sms-2, rbr-2, casc-3, ntl-4, ZK1248.17, H41C03.3, npp-27, C49H3.4, F20D1.3, slrp-1, zip-4, nol-58, unc-23, met-1, C43E11.12, atp-3, F27C1.2, mek-5, allo-1, C37A2.8, rgs-6, vps-60,
F41E6.15, pfd-1, F01G4.6, daf-14, lst-4, lin-9, Y47H10A.4, his-68, his-67, alg-5, par-5, M117.3, rps-15A, polh-1, F53A3.7, let-413, dpsm-1, nhr-49, mlk-1, rps-15, F36A2.9, unc-116, mdh-2, F20H11.4, rps-8,
W06H8.6, maa-1, C18D11.3, rsr-2, xpo-3, C49H3.3, rfs-1, C06B3.6, hmgs-1, F25B4.4, cri-3, tba-2, czw-1, F20D12.12, C47B2.2, eef-1B.2, Y105C5A.1272, Y105C5A.1268, arf-5, ZK1290.5, Y62H9A.7, Y57G11C.5, ncs-2, nhr-35, prp-19,
emb-1, K10D2.5, ceh-39, T26C11.9, rpl-35A, farl-11, pqn-51, K11D12.14, rpn-12, rad-23, VB0393L.2, zyg-1, sam-4, ddl-1, F59E12.17, atf-6, lsy-2, hrpf-1, gpc-2, cox-5A, fbxb-72, sem-5, T14G11.1, zip-1, F31E3.6,
prmt-1, cdkr-3, pab-2, hsp-90, C47E8.4, C47E8.11, cct-6, alh-9, lbp-9, eif-2beta, cct-7, T10B5.4, unc-60, F53E2.2, R13A5.7, Y97E10AR.1, F47D12.9, C06B3.7, eelo-2, eor-2, daf-18, garr-1, ZK1053.2, wts-1, T20F10.2,
rfp-1, R05D3.8, Y46E12BL.2, nfki-1, act-4, dip-2, wee-1.3, Y53C12A.6, Y53C12A.11, ahsa-1, C01G10.7, vha-1, sqv-3, Y51B9A.5, hil-1, sto-4, rpl-28, mrpl-49, zfyv-19, rpl-5, col-38, tag-115, ipla-3, dnj-11, F38A5.2,
cyn-4, copz-1, col-72, rpb-8, rars-1, C33A11.2, tag-30, let-92, ech-2, daf-19, K02A6.3, fkh-7, ntl-11, gmeb-1, gad-1, erfa-1, eef-2, clsp-1, coq-3, F21C10.10, rbm-5, pkc-3, mrpl-23, fars-1, T08B2.15,
saeg-2, tba-1, fat-6, cox-5B, F22D3.4, W09C5.12, F16B12.6, lin-28, cnk-1, clc-23, F17H10.1, ZC13.1, nssp-50, xbp-1, mdt-26, ift-43, fut-3, fahd-1, ZK688.5, arr-1, Y48G8AL.13, F26A3.4, F16G10.9, Y56A3A.22, K10C3.4,
taf-12, smg-8, K04B12.2, egl-4, ubc-7, akt-2, rpn-1, ribo-1, mlc-7, nbet-1, Y59E9AL.36, nhr-32, eif-3.I, abtm-1, lin-49, F53C11.5, unc-73, nol-56, clu-1, prp-40, rbc-1, H05C05.1, C36B1.9, hel-1, C26D10.4,
snr-2, lin-46, W08E3.4, R186.8, R186.3, his-32, his-31, F17C11.4, F09C8.2, tag-294, Y11D7A.7, C46C2.2, mau-2, tag-123, abhd-5.2, num-1, txdc-9, popl-1, mrps-17, oga-1, Y23H5B.3, plrg-1, ugtp-1, sma-2, sav-1,
adm-2, gpa-7, E01G4.3, lin-13, chmp-7, ZK822.9, T24B8.7, ubq-1, mdl-1, B0286.1, tag-353, cup-2, ZC443.3, ZC443.2, cyn-7, bath-36, Y75B12B.3, T24D8.6, otub-2, pde-4, sdc-2, dhhc-9, T21B10.3, ztf-8, vab-10,
sec-6, bmy-1, asp-19, F09E5.11, stau-1, sec-22, suca-1, inf-1, flap-1, Y53G8AR.8, Y53G8AR.6, arf-1, hsp-12.3, F38E11.9, thk-1, rad-51, cdc-48.1, F46H5.3, C06A1.6, ztf-7, frm-10, F55H12.7, F45F2.10, lmp-1, F53A2.9,
F02E9.5, F33H12.1, klp-13, mtrr-1, cox-6A, mrp-5, rps-27, nol-10, cec-5, picd-1, set-4, tag-325, R03D7.2, unc-97, ceh-20, dnj-5, ccch-1, F13H8.2, clec-223, Y39B6A.43, rplp-0, grk-1, F19C6.2, egl-3, gpap-1,
dpy-22, scpr-1, tbca-1, stt-3, gen-1, eif-2gamma, dnj-13, F54D5.9, spcs-3, pqn-42, crh-1, acy-1, K12H4.5, K12H4.3, gldi-2, set-20, rpl-10L, ints-11, atfs-1, rps-14, epg-4, slc-25A32, gei-14, spe-46, pisy-1,
hgo-1, rab-7, mex-1, W03C9.5, T09B4.5, K11D2.4, K07E3.4, nhr-68, H12C20.7, unc-69, unc-50, sas-7, ostf-4, hmg-11, clec-140, T05A7.6, micu-1, mdt-19, Y67H2A.2, B0272.3, urm-1, taf-11.3, sly-1, sip-1, lin-36,
F56H9.2, brc-1, ubh-4, spat-2, algn-6, acer-1, mecr-2, attf-2, F09G2.2, tipn-1, rsu-1, hil-7, ifg-1, M110.3, nhr-40, npp-18, isp-1, islo-1, gar-2, C06B8.7, rpt-4, nfyc-1, C37C3.9, C37C3.2, C37C3.18,
tbb-2, mrpl-45, Y119D3B.12, pinn-1, hlh-30, ftt-2, hrg-1, his-60, his-59, dao-5, vhp-1, inx-3, F17E5.2, unc-37, ZK484.6, nhx-5, zip-9, F17C11.26, F56C9.10, jun-1, C16D2.1, nfm-1, cox-4, F09F7.6, hyls-1,
hpo-9, Y54G2A.26, psf-1, dtmk-1, R53.4, dnbp-1, W01C8.5, smo-1, K12C11.7, ani-1, ubr-5, F29D10.1, lsy-13, gtsf-1, epg-6, F48F7.6, lin-40, gcy-28, mcm-3AP, R119.5, tmem-208, ran-4, pst-2, usp-4, hsp-1
